# protein neddylation (GO:0045116)

Organism: Caenorhabditis elegans
Source: WormEnrichr library GO Biological Process GeneRIF
Set type: genes linked to the term through PubMed papers that mention both

Genes (9):
- cand-1 (Cullin-associated NEDD8-dissociated protein 1)
- cep-1 (Transcription factor cep-1)
- csn-5 (COP9 signalosome complex subunit 5)
- cul-2 (Cullin-2)
- dcn-1 (Defective in cullin neddylation protein 1)
- fsn-1 (F-box/SPRY domain-containing protein 1)
- ned-8 (Ubiquitin-like protein NEDD8)
- rfl-1 (NEDD8-activating enzyme E1 catalytic subunit)
- ubxn-3 (UBX domain-containing protein 3)
